multiple chemical sensitivity
Danio rerio, Alliance of Genome Resources disease annotations

A syndrome that is an adverse physical reaction to low levels of many common chemicals.

Identifier: DOID:4661
Synonyms: 20th century disease; chemical AIDS; idiopathic environmental illness; idiopathic environmental intolerance; multiple chemical sensitivities; multiple chemical sensitivity syndrome
Parent terms: is a syndrome; is a Environmental Illness
Evidence codes: IEA electronic annotation

Associated genes (2):
- si:zfos-411a11.2 (si:zfos-411a11.2): implicated via orthology, IEA based on CYP2C19 (Hsa)
- cyp2y3 (cytochrome P450, family 2, subfamily Y, polypeptide 3): implicated via orthology, IEA based on CYP2C19 (Hsa)
